Organism: Homo sapiens
Source: miEAA, GO Annotations indirect mature

microRNAs (88):
- hsa-miR-6515-3p
- hsa-miR-130b-5p
- hsa-miR-4270
- hsa-miR-1908-5p
- hsa-miR-335-3p
- hsa-miR-3918
- hsa-miR-6879-5p
- hsa-miR-32-5p
- hsa-miR-5088-5p
- hsa-miR-1296-5p
- hsa-miR-7109-3p
- hsa-miR-4753-3p
- hsa-miR-4767
- hsa-miR-340-5p
- hsa-miR-4705
- hsa-miR-6735-5p
- hsa-miR-24-3p
- hsa-miR-920
- hsa-miR-25-3p
- hsa-let-7b-5p
- hsa-miR-548ah-5p
- hsa-miR-3127-5p
- hsa-miR-6895-5p
- hsa-miR-6754-5p
- hsa-miR-670-3p
- hsa-miR-4632-5p
- hsa-miR-484
- hsa-miR-6819-3p
- hsa-miR-6821-3p
- hsa-miR-6134
- hsa-miR-564
- hsa-miR-615-5p
- hsa-miR-31-3p
- hsa-miR-218-5p
- hsa-miR-4284
- hsa-miR-105-3p
- hsa-miR-93-5p
- hsa-miR-1238-3p
- hsa-miR-4436b-3p
- hsa-let-7e-5p
- hsa-miR-1250-3p
- hsa-miR-193b-3p
- hsa-miR-7704
- hsa-miR-6820-3p
- hsa-miR-6077
- hsa-miR-2909
- hsa-miR-3148
- hsa-miR-92b-3p
- hsa-miR-4497
- hsa-miR-96-5p
- hsa-miR-6877-3p
- hsa-miR-3164
- hsa-miR-579-3p
- hsa-miR-1207-5p
- hsa-miR-7160-3p
- hsa-miR-1251-3p
- hsa-miR-4512
- hsa-miR-6781-5p
- hsa-miR-877-3p
- hsa-miR-664b-3p
- hsa-miR-423-3p
- hsa-miR-4763-3p
- hsa-miR-92a-3p
- hsa-miR-21-5p
- hsa-miR-5591-5p
- hsa-miR-7977
- hsa-miR-6787-5p
- hsa-miR-7843-5p
- hsa-miR-663a
- hsa-miR-324-5p
- hsa-miR-92a-2-5p
- hsa-miR-6721-5p
- hsa-miR-6726-5p
- hsa-miR-3158-3p
- hsa-miR-3609
- hsa-miR-6742-5p
- hsa-miR-5696
- hsa-miR-4446-3p
- hsa-miR-9500
- hsa-miR-192-5p
- hsa-miR-215-5p
- hsa-miR-6820-5p
- hsa-miR-378a-5p
- hsa-miR-361-5p
- hsa-miR-526b-5p
- hsa-miR-4300
- hsa-miR-324-3p
- hsa-miR-4441

microRNA set: maintenance of synapse structure (GO:0099558)
